neurodevelopmental disorder with cardiomyopathy, spasticity, and brain abnormalities
Danio rerio, Alliance of Genome Resources disease annotations

An mitochondrial metabolism disease characterized by global neurodevelopmental delay, severely impaired intellectual development, poor overall growth, spasticity of the lower limbs resulting in gait difficulties, and progressive hypertrophic cardiomyopathy or cardiac developmental anomalies that has material basis in homozygous or compound heterozygous mutation in the SHMT2 gene on chromosome 12q13.3.

Identifier: DOID:0070543
Synonyms: NEDCASB; SHMT2-RELATED CONDITION
Parent terms: is a cardiomyopathy; is a autosomal recessive disease; is a mitochondrial metabolism disease; is a Neurodevelopmental Disorders; is a Muscle Spasticity; is a amino acid metabolic disorder
Evidence codes: IEA electronic annotation

Associated genes (1):
- shmt2 (serine hydroxymethyltransferase 2 (mitochondrial)): implicated via orthology, IEA based on SHMT2 (Hsa)
